Organism: Homo sapiens
Source: ChEA3 tissue library, ovary
Content: genes co-expressed with the factor in samples of this tissue

Co-expressed genes (300):
KRTAP10-9, KRT33A, KRT126P, SNRPCP11, OR51A9P, MYOM1, GOLGA6L2, THEMIS3P, HRCT1, MTHFR, TRH, POU3F4, RPL36AP53, RP5-967N21.2, SOD1P1, RPS17P14, DUX4L31, NVL, TUB, CARMIL3, NRADDP, NANOGNB, AC002127.2, KRT84, AC008074.5,
SLC22A13, OR7E55P, FCF1P5, DEFA4, RPL5P33, KCNC3, SNCAIP, CTC-441N14.4, RNF11P2, CCDC62, C3orf80, UNC13A, SLC35G6, HPS3, MSTO1, FAM32BP, PYDC1, POLK, GLE1, ZIC5, TEX38, DSP, RP11-384B12.3, SSX2B, PAOX,
DPF1, MXRA5, CCDC107, KB-1125A3.10, SUMO2P13, HMGA1P1, RP11-443F16.1, GSTT2B, PRKD3, AGBL1, NKPD1, SLC35E1, SACK1D, RP11-107P7.6, MARK4, MYO16, KIRREL2, ARHGAP33, MMS22L, RP13-347D8.1, RPL3P5, RP11-345F18.1, SSTR3, CLEC18C, INTS6L,
TASOR, MRPL22P1, RP11-155N3.4, GRIA4, UCKL1, SLC36A2, RP11-644F5.10, CTD-2619J13.1, SALL1P1, JPH3, GRAP2, ZNF334, OR2W3, NDUFB10P2, MEGF11, CTB-1I21.2, RSPO3, EMILIN1, RANBP3, CHMP1B, STAG3L2, HIPK4, CCDC33, CCDC57, RP11-115A14.1,
ZRANB3, EFHC1, RASL10B, RPSAP57, U82695.9, ISLR2, RPL29P28, CYP21A2, RASGRF1, POM121L8P, TRA2B, SNX29, PPP1R13L, PROCA1, PCDHB7, SYNJ2, ADGRA1, C16orf54, FAM236A, ALG1L9P, MAP2K5, RP5-934G17.6, FIMP1, RP1, MKI67,
RP11-474L23.3, DMTF1, FBLL1, FOXD4L6, CSPG4P4Y, CSPG4P3Y, HGH1, RP11-259G18.3, RP11-263K19.8, CCIN, SCN8A, RBPJL, MTCL3, EEF1A1P39, RPL18AP7, CTD-2017C7.3, PCDHA13, RP11-259P15.3, CHRNB2, ARK2C, VAMP4, DISP2, NUAK1, SPTBN4, FANCD2OS,
MADCAM1, TEX14BP, FOXO6, HCN3, RBM10, KRTAP10-10, TFEB, AP002414.1, RP11-309L24.4, SYTL4, CHST9, GREM2, FAM185A, OAS3, CPSF1, RP11-368N21.1, C2CD3, RP11-317F20.2, BUB1B-PAK6, ADAM1A, PCDHA3, AMZ1, RP4-796I17.5, GIGYF2, HSPA1B,
THAP12, LYPLA2P1, RP11-565P22.6, ANKRD20A18P, AGAP10P, ENPP7P1, CDIP1, ST6GAL2, MAP3K9, WT1, TPST2P1, TTC34, RPRD2, RP11-1396O13.2, SDHCP3, PRR29, MYLK2, SCG3, RPL27AP8, SUSD1, SOWAHD, MBNL1, OLFM1, PCDHGB1, RP4-742C19.12,
AC006386.1, AC012005.1, SAP130, GOLGA6L1, NKD1, PHB1P13, SOCS7, RPL36AL, RP11-115L11.1, RP11-126O22.7, ERI2, GNAO1, TMEM191A, DNASE1L1, YEATS2, COL11A2, FAM117B, ATP6V0CP1, AC083873.4, HIVEP2, AGAP14P, EGLN3P1, FMR1, CCDC171, KIAA0319,
SPECC1, ZNF398, CPSF4, PABPC1P7, TCF20, RP11-55K22.2, LRRC3, ADAMTS12, DUOXA1, PLAAT5, RP11-277J24.1, TNIK, KIF24, FGF9, MGAT5B, LCN10, SETD2, RP11-395P16.1, APBB2, KIF25, CELSR3, KCNK3, RIMS4, TYRO3, TRIM9,
LY6G6E, GPIHBP1, PCDHB8, ARHGAP31, CLHC1, UGT1A7, ZFP64, IGSF9B, TUBD1, RPL23AP83, OR52V1P, RP11-6K23.1, RP11-126O22.6, RP11-538P18.1, YJEFN3, EXTL1, MAGIX, RP11-305F5.2, MMP23B, RPS4XP6, AC026150.6, RP13-228J13.6, PRUNE2, RAB39A, H2AC15,
SLK, RPL29P30, RUNX1, CALML6, CHRM4, HAUS1P3, STK10, CDH7, CFAP70, TJP1, CSPG4P11, QARS, PCLO, GPR45, ZKSCAN7, LIME1, RP11-401E5.2, CDC20P1, CCDC106, MYBPH, CPPED1, ABCF1, RP11-428G5.7, PCDH19, SLC39A4

Transcription factor: ZSCAN23 (zinc finger and SCAN domain containing 23)
